GO term: L-serine catabolic process
Species: Mus musculus
Database: Gene Ontology annotations
Description: The chemical reactions and pathways resulting in the breakdown of L-serine.
Identifier: GO:0006565
Synonyms: L-serine breakdown; L-serine catabolism; L-serine degradation
Parent terms: is a L-serine metabolic process; is a amino acid catabolic process; is a proteinogenic amino acid catabolic process
Aspect: biological process
Evidence codes: IBA biological aspect of ancestor; IEA electronic annotation; ISO sequence orthology

Genes annotated directly (6):
- Agxt (alanine-glyoxylate aminotransferase): involved in, IEA; ISO
- Cbs (cystathionine beta-synthase): involved in, IEA; ISO
- Sds (serine dehydratase): involved in, IBA; IEA; ISO
- Sdsl (serine dehydratase-like): involved in, IBA
- Shmt1 (serine hydroxymethyltransferase 1 (soluble)): involved in, IEA; ISO
- Shmt2 (serine hydroxymethyltransferase 2 (mitochondrial)): involved in, ISO
